# MPS IV - Morquio syndrome B

Organism: Homo sapiens
Source: Harmonizome dataset Reactome Pathways 2014
Set type: pathway

Genes (121):
- STAB2 (stabilin 2)
- B3GAT3 (beta-1,3-glucuronyltransferase 3)
- B3GNT4 (UDP-GlcNAc:betaGal beta-1,3-N-acetylglucosaminyltransferase 4)
- SLC35B2 (solute carrier family 35 member B2)
- B4GALT7 (beta-1,4-galactosyltransferase 7)
- CHP1 (calcineurin like EF-hand protein 1)
- HYAL2 (hyaluronidase 2)
- ST3GAL1 (ST3 beta-galactoside alpha-2,3-sialyltransferase 1)
- KERA (keratocan)
- HSPG2 (heparan sulfate proteoglycan 2)
- HMMR (hyaluronan mediated motility receptor)
- CHST15 (carbohydrate sulfotransferase 15)
- HPSE (heparanase)
- NDST1 (N-deacetylase and N-sulfotransferase 1)
- CHST7 (carbohydrate sulfotransferase 7)
- B3GAT1 (beta-1,3-glucuronyltransferase 1)
- CSGALNACT2 (chondroitin sulfate N-acetylgalactosaminyltransferase 2)
- SLC35D2 (solute carrier family 35 member D2)
- CHSY3 (chondroitin sulfate synthase 3)
- CHST9 (carbohydrate sulfotransferase 9)
- SLC35B3 (solute carrier family 35 member B3)
- ST3GAL3 (ST3 beta-galactoside alpha-2,3-sialyltransferase 3)
- CHST5 (carbohydrate sulfotransferase 5)
- SLC9A1 (solute carrier family 9 member A1)
- FMOD (fibromodulin)
- EXT2 (exostosin glycosyltransferase 2)
- VCAN (versican)
- HS3ST2 (heparan sulfate-glucosamine 3-sulfotransferase 2)
- HYAL1 (hyaluronidase 1)
- HS3ST3A1 (heparan sulfate-glucosamine 3-sulfotransferase 3A1)
- CD44 (CD44 molecule (IN blood group))
- B4GALT6 (beta-1,4-galactosyltransferase 6)
- B4GALT4 (beta-1,4-galactosyltransferase 4)
- B3GNT7 (UDP-GlcNAc:betaGal beta-1,3-N-acetylglucosaminyltransferase 7)
- GPC2 (glypican 2)
- CSGALNACT1 (chondroitin sulfate N-acetylgalactosaminyltransferase 1)
- ARSB (arylsulfatase B)
- B3GAT2 (beta-1,3-glucuronyltransferase 2)
- HAS1 (hyaluronan synthase 1)
- B4GALT5 (beta-1,4-galactosyltransferase 5)
- GLB1 (galactosidase beta 1)
- CHST2 (carbohydrate sulfotransferase 2)
- ABCC5 (ATP binding cassette subfamily C member 5)
- HS3ST1 (heparan sulfate-glucosamine 3-sulfotransferase 1)
- SDC3 (syndecan 3)
- B3GNT2 (UDP-GlcNAc:betaGal beta-1,3-N-acetylglucosaminyltransferase 2)
- HS6ST3 (heparan sulfate 6-O-sulfotransferase 3)
- NAGLU (N-acetyl-alpha-glucosaminidase)
- HEXB (hexosaminidase subunit beta)
- DCN (decorin)
- HAS2 (hyaluronan synthase 2)
- SDC1 (syndecan 1)
- AGRN (agrin)
- HS2ST1 (heparan sulfate 2-O-sulfotransferase 1)
- CHST13 (carbohydrate sulfotransferase 13)
- B4GALT1 (beta-1,4-galactosyltransferase 1)
- UST (uronyl 2-sulfotransferase)
- NDST2 (N-deacetylase and N-sulfotransferase 2)
- OMD (osteomodulin)
- CHST14 (carbohydrate sulfotransferase 14)
- DSE (dermatan sulfate epimerase)
- HAS3 (hyaluronan synthase 3)
- ACAN (aggrecan)
- CHST1 (carbohydrate sulfotransferase 1)
- GLCE (glucuronic acid epimerase)
- HS6ST1 (heparan sulfate 6-O-sulfotransferase 1)
- SGSH (N-sulfoglucosamine sulfohydrolase)
- GPC5 (glypican 5)
- EXT1 (exostosin glycosyltransferase 1)
- SLC26A1 (solute carrier family 26 member 1)
- SDC4 (syndecan 4)
- ST3GAL6 (ST3 beta-galactoside alpha-2,3-sialyltransferase 6)
- PRELP (proline and arginine rich end leucine rich repeat protein)
- CSPG4 (chondroitin sulfate proteoglycan 4)
- LYVE1 (lymphatic vessel endothelial hyaluronan receptor 1)
- BGN (biglycan)
- HS6ST2 (heparan sulfate 6-O-sulfotransferase 2)
- B3GALT6 (beta-1,3-galactosyltransferase 6)
- B4GALT3 (beta-1,4-galactosyltransferase 3)
- HS3ST5 (heparan sulfate-glucosamine 3-sulfotransferase 5)
- GPC6 (glypican 6)
- GUSB (glucuronidase beta)
- SDC2 (syndecan 2)
- GXYLT2 (glucoside xylosyltransferase 2)
- IDS (iduronate 2-sulfatase)
- GPC4 (glypican 4)
- GPC3 (glypican 3)
- NDST4 (N-deacetylase and N-sulfotransferase 4)
- CHST3 (carbohydrate sulfotransferase 3)
- B3GNT1
- CHSY1 (chondroitin sulfate synthase 1)
- PAPSS1 (3'-phosphoadenosine 5'-phosphosulfate synthase 1)
- HYAL3 (hyaluronidase 3)
- HEXA (hexosaminidase subunit alpha)
- LUM (lumican)
- CHST11 (carbohydrate sulfotransferase 11)
- B4GALT2 (beta-1,4-galactosyltransferase 2)
- HS3ST6 (heparan sulfate-glucosamine 3-sulfotransferase 6)
- SLC26A2 (solute carrier family 26 member 2)
- DSEL (dermatan sulfate epimerase like)
- CHST6 (carbohydrate sulfotransferase 6)
- ST3GAL4 (ST3 beta-galactoside alpha-2,3-sialyltransferase 4)
- B3GNT3 (UDP-GlcNAc:betaGal beta-1,3-N-acetylglucosaminyltransferase 3)
- BCAN (brevican)
- GNS (glucosamine (N-acetyl)-6-sulfatase)
- CHPF (chondroitin polymerizing factor)
- OGN (osteoglycin)
- CHST12 (carbohydrate sulfotransferase 12)
- HPSE2 (heparanase 2 (inactive))
- PAPSS2 (3'-phosphoadenosine 5'-phosphosulfate synthase 2)
- GPC1 (glypican 1)
- HS3ST3B1 (heparan sulfate-glucosamine 3-sulfotransferase 3B1)
- NDST3 (N-deacetylase and N-sulfotransferase 3)
- IDUA (alpha-L-iduronidase)
- ST3GAL2 (ST3 beta-galactoside alpha-2,3-sialyltransferase 2)
- CHPF2 (chondroitin polymerizing factor 2)
- HS3ST4 (heparan sulfate-glucosamine 3-sulfotransferase 4)
- CSPG5 (chondroitin sulfate proteoglycan 5)
- GLB1L (galactosidase beta 1 like)
- NCAN (neurocan)
- GXYLT1 (glucoside xylosyltransferase 1)
